# Las1 complex

Organism: Saccharomyces cerevisiae S288C
Source: Gene Ontology annotations
Aspect: cellular component
Evidence codes: IEA electronic annotation; IPI physical interaction

A four subunit complex, that comprises all the necessary RNA processing enzymes (endonuclease, polynucleotide kinase, and exonuclease) to mediate 'cistronic rRNA transcript ITS2 (internal transcribed spacer) cleavage' (GO:0000448).

Genes annotated directly (4):
- RAI1 (decapping nuclease): part of, IPI PMID:26638174
- RAT1 (ssRNA exonuclease RAT1): part of, IPI PMID:26638174
- LAS1 (rRNA-processing protein LAS1): part of, IPI PMID:26638174; IEA
- GRC3 (polynucleotide 5'-hydroxyl-kinase): part of, IPI PMID:26638174

Identifier: GO:0090730
Parent terms: is a endoribonuclease complex; is a protein kinase complex; is a exoribonuclease complex; part of cytosol
